Organism: Caenorhabditis elegans
Source: Alliance of Genome Resources disease annotations
Evidence codes: IEA electronic annotation

Associated genes (1):
- phdh-1 (D-3-phosphoglycerate dehydrogenase): implicated via orthology, IEA based on PHGDH (Hsa)

Disease: Neu-Laxova syndrome 1
A serine deficiency that is characterized by multiple fatal malformations including ichthyosis, microcephaly, central nervous system abnormalities, limb deformities, intrauterine growth restriction, proptosis, anasarca, and micrognathia, and has material basis in autosomal recessive inheritance of mutation in the PHGDH gene on chromosome 1p12, causing issues producing the amino acid serine.
Identifier: DOID:0080076
Parent terms: is a serine deficiency; is a microcephaly; is a ichthyosis; is a Fetal Growth Retardation; is a Congenital Limb Deformities; is a Multiple Abnormalities
